Set: Fetal Development-L2-Cerebellum-Microglia
Species: Homo sapiens
Database: Enrichr library Azimuth 2023
Set type: marker genes of a cell type
Resource: https://azimuth.hubmapconsortium.org/

Genes (9):
APOE, DOCK4, DOCK8, PTPRG, RPLP1, RTTN, SFMBT2, SLC9A9, SPP1
